Organism: Homo sapiens
Source: Harmonizome dataset Tabula Sapiens Gene-Cell Associations
Set type: cell type
Association: gene-cell type associations by differential expression of gene across cell types
Measurement: gene expression by RNA-seq

Genes (100):
BATF, PDCD1, FXYD7, MYBL1, ITPRIPL1, CXCR6, SLAMF1, CD7, LAG3, TNFRSF18, RORA, PTGDR2, NCAPH, CLEC2D, RNF19A, CD96, PBX4, TESPA1, CNOT6L, FYN, CLDND1, GPR55, SPOCK2, SYTL3, ANKRD28,
OR3A3, SARAF, VSTM2L, STK4, SRGN, DUSP4, NBAS, MTFP1, ZNF365, LEPROTL1, SMCHD1, CYTIP, PHTF2, TNFRSF25, NEK10, KLRB1, RTKN2, JAKMIP1, KIF5C, TTC39C, MPZL3, CREM, IL7R, SNAI3, PDE4D,
NDC80, RHOH, SAP30, MFHAS1, CDC42SE2, SYTL2, DCP1B, CD247, CD6, NDUFV2, TIGIT, RPL17, SOCS1, ZNF831, SUPV3L1, RGS1, SH2D2A, RUNX3, TTN, HMGB2, PRPS2, PRDM1, ENO3, STAT4, RUNX2,
PKIA, TPM1, IPCEF1, ZFP36L2, HACD1, CHN1, SYNPO2L, SC5D, LAYN, NEFH, HPGD, HBA2, EEF1A2, CACNA2D2, NRL, GPR171, DUSP16, LAMP3, HBA1, SAMSN1, PARP8, KHK, PDE3B, PDE6A, STX1A

Set: Skin-nkt cell
nkt cell from skin associated with CL_0000921 (Tabula Sapiens)
